# Type 1 diabetes mellitus_Myocardial tissue_GSE4616

Organism: Homo sapiens
Source: Harmonizome dataset GEO Signatures of Differentially Expressed Genes for Diseases
Set type: disease perturbation
Association: gene-disease associations by differential expression of gene following disease perturbation
Measurement: gene expression by microarray

Increased expression (300):
SELENBP1, TXNIP, GPAM, S100A13, MXI1, FOXO3, ACSS1, ECH1, TMEM176B, CAT, NR1H3, TBK1, PDK4, RPL13, ALDH1A1, SMYD2, SELENOK, TIMP3, P3H4, VCAM1, BMP6, SPA17, SERPINE1, EPB41L2, LEPROT,
MYH7, ATP6V1E1, STX12, INTS4, CCN2, FBP2, RIT1, SLC3A2, LIMD1, PKP4, ETFBKMT, UCP3, PRKAG1, RABGGTB, RPS19, PIK3CA, FAM171A1, CA4, SNX6, PDK1, SUDS3, LTC4S, THRAP3, CHMP3, RBL2,
RASL11B, DPP7, RPL3, FKBP5, CDC123, SMAD6, HSD17B11, CYP4B1, DLAT, NQO1, CDO1, SLK, SUMO3, HADHB, MLYCD, CIDEA, TMEM176A, PYGB, CD36, DIAPH1, CD63, RPS23, HERPUD1, HP1BP3, MAFK,
GTF2B, PLRG1, ATRAID, PNP, IDH3G, RASA3, DBI, RPL27A, HGSNAT, COMT, DNAJC1, SESN1, ATG13, PLAT, LCN2, OSMR, LPL, GFPT2, PLAC8, CORIN, FBXW2, TNNI1, LUC7L2, DYRK1B, SAR1A,
MYOM2, TINAGL1, KIF1C, CLK4, HERC2, ATP1B3, COPS9, KLF9, NDRG1, TMEM222, AMY2A, GADD45B, ELMOD3, HELB, CLIP1, EXOSC4, LARS1, MFAP5, PEG3, ETFDH, FKBP11, TIAL1, AKR1A1, ARPC1A, GLIPR2,
DNAJC8, MTHFD2, CEBPG, C12orf57, PSIP1, TCN2, PPL, IFI16, DNAJC4, CHMP2A, RIN2, H1-2, BAX, TMEM245, HNRNPUL2, ECI1, BCL2L1, RETREG1, ETF1, PARM1, LGALS4, EIF4EBP1, SKIC8, CLK1, IMP3,
DHRS4, RPL37A, TUFT1, MMP3, GABARAPL1, CALU, PDCL3, MMP14, ANGPTL4, FMNL3, APOD, SP4, RER1, ELP2, NCOA3, AP3B1, YWHAE, CBFB, PRUNE1, PXK, IDH2, ACTL6A, CAPZB, SRSF2, PRPF38A,
ECI2, CLCN3, PLD1, CCDC152, TPST1, CPSF2, TCEAL9, BNIP3, OGFR, ZWINT, EIF5, ZDHHC6, NSUN2, MRPL50, IL6ST, BTBD1, PHKA1, FLOT1, DDHD2, NDE1, APBB1IP, RUVBL1, BRD1, CPT1A, NXPH4,
GSN, LIFR, METTL9, DRAP1, ARMC10, RERE, TTC14, ARHGAP21, MAP1LC3B, PHLDA3, LDAF1, NPC1, LPCAT3, ATXN10, CTPS2, SH3BP5, MGP, PLA2G4A, QRICH1, ANGEL2, PTPN14, MECP2, NHP2, RABAC1, CP,
HMOX1, TPD52, EZH1, ARID2, RAB9A, HLA-A, ART3, PSME2, ANAPC1, CDKN1A, NPM1, TMC6, VPS16, CBX5, FBXO21, PTGDS, DES, KCTD20, SLC23A2, MED23, IRX3, TRAPPC3, ID3, AHCYL1, PTPRN,
EMC2, HABP2, HNRNPD, TMED3, ATP5PB, SEM1, MARS1, CUL1, YBX1, SIN3B, RIOX2, PLA2G12A, ANTKMT, RETSAT, PTPN9, GLUL, ATP5IF1, MAGOH, THUMPD1, EIF3E, CLEC4D, CEBPD, ANK3, CFD, HOXB2,
SAP30BP, SLC25A20, MRPL39, PIM3, SKAP2, CDK8, GNL3, BDNF, CYP1A1, RPL10, SPP1, DPEP1, TARS1, RMND5A, DYNLRB1, SAT1, ISG15, SHROOM3, FAS, PKN2, ACAA2, UBL5, SYF2, EEF2, CAP1

Decreased expression (300):
ATXN2, WWTR1, MTCH1, OSBP, CS, CSNK2A1, TCF7L2, DNAJA2, PPA1, TMX2, CENPBD1P, POLR2L, AK4, MRPL37, SNU13, CXCL12, SPRYD4, USP24, REEP5, SAE1, EDF1, CFDP1, CHORDC1, EIF1B, AGPAT5,
SLC25A15, KDELR1, LPIN1, NFS1, RBMS2, SLC25A11, RANGRF, MRPS25, TNNT1, LPCAT1, ARPC3, MYADM, CPOX, TMEM14C, ROM1, MTIF2, GPC1, SCMH1, MYH9, DAB2, SERF2, ERGIC1, COQ10A, THRSP, FASN,
FKBP4, KRTCAP2, ELOVL5, SHE, DDX17, DGUOK, SDHD, ENO3, DYNLL2, CTSC, HAGH, BBS4, LMTK1, LRBA, NDUFS6, CRTAP, HIGD2A, CLIC4, RBM17, BAG2, PRDX5, ORMDL3, COX6A1, FASTK, PCYT2,
MRPL18, BABAM1, ANXA4, ACAA1, NKAIN1, PGK1, RFLNB, MNAT1, CTSF, IFNGR2, MRPS15, ABCC9, UBQLN4, MAP2K3, CAMK2N2, KGD4, FRMD6, BHLHE40, CD81, PTDSS1, TYSND1, MRPL4, ARHGDIB, ALAD, POLR1E,
ST13, ACOT7, VPS4A, ATP1A2, SLC1A4, HOXB5, CPSF4, SRSF6, POLDIP2, PGAM2, P4HA2, RTN2, SNRNP25, KMT5A, NDUFA9, HSPH1, MYH6, MRPS7, NMT1, FHOD3, NUDT4, ZNHIT1, PAK1IP1, CLPTM1L, SOX7,
BECN1, PPIC, ARFRP1, TMEM97, CPXM2, CNNM2, HMGCL, SPARC, TMED9, TSFM, TRAF3, PAFAH1B1, MRPS31, NR2F6, SDHAF1, RPS6KA2, WBP1, CLTA, MRPL45, SYS1, ZCRB1, GSTP1, H2BC10, VPS41, MRPL28,
ODC1, ACSF3, EMCN, GFM1, EEIG1, TNFAIP1, HTRA1, PRDM5, RNASEH2C, CD200, PHLDA1, RORC, SNX3, PLA2G5, RNF208, PSMA5, ZDHHC5, CACNA2D3, DTYMK, CLNS1A, ATOX1, USP2, DAG1, CDH5, DDT,
SYNGR2, ACTG1, DIP2B, GPI, GNAI2, UROS, TPP1, UQCRC1, APBA3, RHOA, LONP1, FYN, GALR2, PCYOX1, RPN1, PHB1, AP1S1, C6orf136, TRAF2, P4HA1, SSX2IP, PLEKHB2, EIF3D, SNX9, ERGIC3,
RAP1GDS1, PIGS, VASP, HSPB2, EFNB3, SYAP1, AOC3, FRRS1, MDP1, PNKD, PCID2, GCK, MYL3, RP9, KCMF1, DIPK1B, ELOA, HTT, UQCR11, LTBP4, NANS, N4BP1, MPDZ, ALAS1, CDC45,
TRAPPC4, AIFM1, LGALS1, ZKSCAN1, SNX1, MRPL42, COL15A1, MID1IP1, SERPINH1, TRAPPC1, CA8, PDLIM4, GATM, MRPS11, PRCC, TARS2, SLC31A1, FAM13B, STARD10, CLCN7, GNPAT, MYDGF, RPIA, H3C3, LPGAT1,
NICN1, FBXW11, SLC35E1, MAPK12, UBXN1, HSF1, COP1, CCDC93, MYL1, TMEM70, SARS1, PIGT, COL4A1, MEOX1, DDX19B, FEZ2, RBMX, BRD7, RNF166, TXNRD1, PRKCB, FKBP9, SUPV3L1, PFKM, RGS6,
SLCO5A1, CCND1, DDAH2, REXO2, LRPAP1, G6PC3, CACNA2D1, FOSL2, NME1, KCNK3, CCNL2, ATP6V1A, HIGD1A, CHEK2, EFNA3, CAMK2B, TKT, NKIRAS1, PTCD2, SRPK2, LYL1, TGFB3, LDHA, ATP5PO, AIMP2

Study: GSE4616
Link: http://www.ncbi.nlm.nih.gov/geo/query/acc.cgi?acc=GSE4616
